Organism: Homo sapiens
Source: Human Reference Atlas ASCT+B tables
Organ: allen brain
References: Bakken, Trygve E et al. 2021. “Comparative Cellular Analysis of Motor Cortex in Human, Marmoset and Mouse.” Nature 598 (7879): 111–19. https://doi.org/10.1038/s41586-021-03465-8.; https://doi.org/10.1038/s41586-021-03465-8

Gene markers (2):
- CCNG2 (cyclin G2)
- IGFBP5 (insulin like growth factor binding protein 5)

Cell type: Inh L1-3 VIP HSPB6, allen brain
Located in: Primary motor cortex
